positive regulation of inflammatory response to antigenic stimulus (GO:0002863)
Mus musculus, miEAA, GO Annotations indirect mature

microRNAs (46):
mmu-miR-466n-5p, mmu-miR-466p-5p, mmu-miR-669m-3p, mmu-miR-106b-5p, mmu-miR-466m-5p, mmu-miR-3969, mmu-miR-466p-3p, mmu-miR-511-3p, mmu-miR-466e-3p, mmu-miR-743a-3p, mmu-miR-669m-5p, mmu-miR-466o-3p, mmu-miR-466h-5p, mmu-miR-466e-5p, mmu-miR-142a-5p, mmu-miR-743b-3p, mmu-miR-301b-3p, mmu-miR-297c-5p, mmu-miR-1198-5p, mmu-miR-466m-3p, mmu-miR-466l-5p, mmu-miR-17-5p, mmu-miR-466c-3p, mmu-miR-466d-3p, mmu-miR-466k,
mmu-miR-1187, mmu-miR-20a-5p, mmu-miR-466a-5p, mmu-miR-466n-3p, mmu-miR-106a-5p, mmu-miR-5098, mmu-miR-466i-5p, mmu-miR-93-5p, mmu-miR-466b-3p, mmu-miR-297a-5p, mmu-miR-466j, mmu-miR-467g, mmu-miR-466d-5p, mmu-miR-20b-5p, mmu-miR-5101, mmu-miR-297b-5p, mmu-miR-541-5p, mmu-miR-331-5p, mmu-miR-297b-3p, mmu-miR-1b-5p, mmu-miR-466a-3p
